# superior temporal gyrus development

Organism: Canis lupus familiaris
Source: Gene Ontology annotations
Aspect: biological process
Evidence codes: IEA electronic annotation

The process whose specific outcome is the progression of the superior temporal gyrus over time, from its formation to the mature structure. The superior temporal gyrus is a portion of the cerebral cortex that extends from the lateral sulcus to the superior temporal sulcus.

Genes annotated directly (2):
- CNTNAP2 (contactin associated protein 2): involved in, IEA
- GSK3B (glycogen synthase kinase 3 beta): involved in, IEA

Identifier: GO:0071109
Parent terms: is a animal gross anatomical part developmental process; part of cerebral cortex development
